HOXC12 (homeobox C12)
Homo sapiens, ChEA3 tissue library, breast

Content: genes co-expressed with the factor in samples of this tissue

Co-expressed genes (300):
KB-1433G4.1, KRT4, HOXB7, FMOD, PROKR2, RAD21, POP4, MIA3, COMMD2, MAB21L4, UBE2R2, MELK, HDAC2, GPR19, HHIPL2, HORMAD1, TM4SF1, ATG5, PPIA, HOXC10, RNF39, RFX6, PREP, RAC1, CDKN2A,
SDF2, KMO, RP11-886H22.1, RAD1, TMPRSS2, NLRP2, SHB, RP11-461G12.2, HOMER2P1, RPL10AP2, PSMB2, RP11-428J1.2, EIF2AK1, RP11-415I12.2, CSTB, COPA, SH2D7, UNC13B, NPR3, C1orf210, HOXC11, SPATA31F1, EEF1DP5, ERP27, RPL13AP3,
HOXB4, RHPN2, RAB2A, CAMK1D, CHRAC1, AC019185.2, ATG10, SYNGR1, RP11-234A1.1, CEP85, CXADR, POLR2K, RNF38, KLHL9, WARS1P1, ACADM, MID1, PAICSP1, KIF24, E2F2, F8A3, SCGB2A1, UCHL1, OR11K1P, RP11-691N7.6,
PTMA, CCNB3, CXCL17, TIMMDC1, KDELR2, GNG5, ENAH, RUMY1, SNAPC3, ZBTB5, DAP3, RPL39L, ZNF573, BPIFB2, SNU13, MEMO1P1, ERVV-1, FOXRED2, IFT80, PHF20L1, STMN1, NAA11, RP11-736G13.2, STYK1, GOLM1,
RNASEH1P1, UTP23, BTF3L4, CCNE1, EIF3H, RP11-183E24.1, AC005480.1, GLUD1P9, SSX5, MTND4P24, MTFR1, GOLPH3, CHMP4C, PCDHB9, ARHGEF39, RP1-228H13.1, POLDIP2, MSRB2, RTP4, FSCN3, RP5-837O21.2, PSMB3, RPS27P27, TMEM86A, TAF2,
CARHSP1, LRRC8B, COX20P1, AARD, ZNF840P, FANCG, UBAP2, CCNK, RPS3AP26, OR51A8P, MAP3K13, RPL21P131, SNX16, PTK2, RP11-98L5.4, DMRTA2, OXCT1, VCP, VN1R92P, TMEM14A, TLX3, DMAC1, GGPS1, SDHC, TOMM5,
GTF3C2, AK2, PIGS, OR52E3P, CTD-2331H12.5, TMEM52B, SNX3, CMAS, CLCC1, COX7B, PRSS44P, TMPRSS13, CPXCR1, BRD7P5, NPM1P28, EEF1GP6, ANKRD13C-DT, RP11-321L2.3, MTCO1P40, RSPO4, FAM220A, INCA1, OSBPL9, RP1-128O3.6, NEK5,
RP11-60C6.5, PTH2R, MYBL1, RP3-432I18.1, RP11-395L14.13, SUB1, PSIP1, RTN3, VN1R21P, NIPSNAP2, HOXC13, HMGN2P41, MIMS3P, LRRIQ4, RP11-173A6.2, WWTR1, DDIT4L, PCDHB2, TPX2, RPL5P15, PER3, TSPAN13, OR7E25P, RDH10, OR4C15,
AC024082.3, PIGK, RFPL4AP5, TRBV12-2, CSNK2A1, ASF1A, MLN, ALAS1, PCDHB6, DUSP12P1, NUTF2P6, MTF1, RPL21P67, ERVK3-1, RP11-467P22.5, CST8, RP13-225O21.5, IL17A, RP11-109N23.6, LIN52, ZNHIT6, RP11-101E5.2, RPL39P40, ELK1, RP11-107P7.2,
DEPTOR, AC025750.7, MTCL1P1, ENY2, HCRTR2, SLC25A1P3, OR4A13P, UBE2A, ARAFP1, SMC1B, SLC2AXP1, CTC-459F4.7, CEACAMP1, RP11-45P15.2, CTB-83J4.3, LINC00265-3P, VN1R34P, SSU72L3, RPL7L1P7, RP11-750I4.2, RP11-382N13.1, SMIM23, RP11-346J10.2, RP11-612J15.3, NUTF2P2,
CEP70, AC009892.5, PRKAA1, POLR1C, RP11-524L6.3, RP11-109N23.1, RP11-185N2.1, POLD2P1, CER1, HCG19P, CCDC74BP1, RP11-529O20.2, IGHVII-51-2, OR4B2P, RP11-104D21.1, CENPVL3, BEND3, TP53BP2, CDRT15P5, COX17, CRYGA, EIF4E2P1, AC007253.1, NTF6G, AC079325.5,
AC097359.2, PFN2, TDRD1, GOLGA8F, NOS2P2, HCFC2P1, RP11-149P14.1, RP11-107P7.6, PSMA8, BPNT1, CTD-2230M5.3, TFAP2E, OR51H2P, TMEM45B, TUBE1, RBBP4, ACTN4P1, SRD5A3, RP11-244B22.7, RP11-61D1.3, AKAP14, URI1, ARHGAP9, OR1AA1P, TTLL7
